Phenotype: Peters anomaly
Organism: Homo sapiens
Source: Human Phenotype Ontology gene annotations
A form of anterior segment dysgenesis in which abnormal cleavage of the anterior chamber occurs. Peters anomaly is characterized by central, paracentral, or complete corneal opacity.
Identifier: HP:0000659
Parent terms: is a Ocular anterior segment dysgenesis

Genes with this phenotype in their diseases (29):
- CACHD1 (cache domain containing 1): Davis-Wells syndrome (OMIM:621566, 1/4)
- FOXE3 (forkhead box E3): Peters anomaly (ORPHA:708, obligate); congenital primary aphakia (OMIM:610256, 1/8)
- FKTN (fukutin): muscular dystrophy-dystroglycanopathy (congenital with brain and eye anomalies), type A1 (OMIM:236670)
- CENPF (centromere protein F): Stromme syndrome (OMIM:243605)
- LARGE1 (LARGE xylosyl- and glucuronyltransferase 1): muscular dystrophy-dystroglycanopathy (congenital with brain and eye anomalies), type A1 (OMIM:236670)
- KMT2D (lysine methyltransferase 2D): Kabuki syndrome (ORPHA:2322, frequent)
- KDM6A (lysine demethylase 6A): Kabuki syndrome (ORPHA:2322, frequent)
- NCAPG2 (non-SMC condensin II complex subunit G2): Khan-Khan-Katsanis syndrome (OMIM:618460, 1/2)
- HCCS (holocytochrome c synthase): linear skin defects with multiple congenital anomalies 1 (OMIM:309801, 1/11)
- PAX6 (paired box 6): Isolated aniridia (ORPHA:250923, frequent); Peters anomaly (ORPHA:708, obligate); Peters anomaly (OMIM:604229); 1 more
- POMT1 (protein O-mannosyltransferase 1): muscular dystrophy-dystroglycanopathy (congenital with brain and eye anomalies), type A1 (OMIM:236670)
- COX7B (cytochrome c oxidase subunit 7B): linear skin defects with multiple congenital anomalies 1 (OMIM:309801, 1/11)
- MAF (MAF bZIP transcription factor): cataract 21 multiple types (OMIM:610202, 1/10)
- TRIM44 (TRIM family member 44): Isolated aniridia (ORPHA:250923, frequent)
- CRPPA (CDP-L-ribitol pyrophosphorylase A): muscular dystrophy-dystroglycanopathy (congenital with brain and eye anomalies), type A, 7 (OMIM:614643, 1/6)
- POMT2 (protein O-mannosyltransferase 2): muscular dystrophy-dystroglycanopathy (congenital with brain and eye anomalies), type A2 (OMIM:613150, 1/3); muscular dystrophy-dystroglycanopathy (congenital with brain and eye anomalies), type A1 (OMIM:236670)
- PITX2 (paired like homeodomain 2): Peters anomaly (ORPHA:708, obligate)
- CYP1B1 (cytochrome P450 family 1 subfamily B member 1): Peters anomaly (ORPHA:708, obligate)
- FKRP (fukutin related protein): muscular dystrophy-dystroglycanopathy (congenital with brain and eye anomalies), type A1 (OMIM:236670)
- RERE (arginine-glutamic acid dipeptide repeats): RERE-related neurodevelopmental syndrome (ORPHA:494344, occasional); neurodevelopmental disorder with or without anomalies of the brain, eye, or heart (OMIM:616975, 1/10)
- B3GLCT (beta 3-glucosyltransferase): Peters plus syndrome (OMIM:261540, 51/68); Peters plus syndrome (ORPHA:709, very frequent)
- EXOC3L2 (exocyst complex component 3 like 2): brain malformation renal syndrome (OMIM:620943, 1/1)
- WDR37 (WD repeat domain 37): neurooculocardiogenitourinary syndrome (OMIM:618652, 1/5)
- PITX3 (paired like homeodomain 3): anterior segment dysgenesis 1 (OMIM:107250)
- FOXC1 (forkhead box C1): Isolated aniridia (ORPHA:250923, frequent); Peters anomaly (ORPHA:708, obligate); anterior segment dysgenesis 3 (OMIM:601631, 1/5)
- DNA2 (DNA replication helicase/nuclease 2): Rothmund-Thomson syndrome type 4 (OMIM:620819, 1/7)
- NDUFB11 (NADH:ubiquinone oxidoreductase subunit B11): linear skin defects with multiple congenital anomalies 1 (OMIM:309801, 1/11)
- CDH2 (cadherin 2): agenesis of corpus callosum, cardiac, ocular, and genital syndrome (OMIM:618929, 2/9)
- PRR12 (proline rich 12): neuroocular syndrome 1 (OMIM:619539, 3/5)
